Mouth_Huang03_12genes
Homo sapiens, GeneSigDB

Table 2: List of the down-regulated genes and ESTs in the microarray

Tissue: Mouth
Study organism: Human
Platform: Custom cDNA Array
Source paper: PMID 14683528, Table2b1

Genes (10):
CGA CNP EIF4EBP1 GLT8D1 RPL29 SHMT2 SLC3A2 SNHG32 TLE4 TM4SF1
